Organism: Homo sapiens
Source: ChEA3 tissue library, muscle
Content: genes co-expressed with the factor in samples of this tissue

Co-expressed genes (300):
RNPC3, CLK4, MASP2, CEP95, RBM24, RCOR3, SLC25A27, PNISR, CENATAC, AMY2B, ABHD3, FNBP4, LRRC66, NAA16, PAN2, TARBP1, GPATCH8, PPP1R3E, QKI, MED14, TRIM52, LEAP2, RBM33, YTHDC2, PEX1,
MRPS25, SEC31B, CARF, ZBED5, FOXJ3, ABCC5, REV1, RAD52, BKGD, DTWD2, PDE7A, DENND2C, LUC7L2, ELF2, TRMT13, FXR1, PCMTD2, STAG3L5P, BCO2, MYSM1, CBR4, C1orf162, NHLRC2, ZMAT1, ZNF33A,
POGZ, CARD8, MLLT10, EMSY, ZNF577, MTERF4, ABCA11P, NPEPPS, THEM4, AC024560.3, KLHDC1, NAA25, SLC36A2, EPM2AIP1, RNF146, HSF2, NEXN, NSUN5P1, UBE3A, PTCD3, NUDT13, TUT4, SLC25A36, HSPBAP1, MLIP,
ART3, ARPP19, UBN2, KPNA4, ARMC8, MARCHF6, RBM6, TAS2R20, CLASP1, TNKS2, USP6, TDRD3, PILRB, LUC7L, LUC7L3, ECHDC2, RMP64, VPS72, HERC2P9, NT5C2, MRRF, MTNAP1, MSI2, SMAD4, C2CD5,
LARP4B, PTGR2, RBFOX1, ATP1B1, AVIL, PM20D2, KRIT1, KHDC4, OSGEP, ZCCHC8, CNBP, RIF1, DPY19L1P1, MBTD1, PALMD, PPP2R3A, NDUFA10, USP54, GPBP1L1, KRR1, L3MBTL1, RP11-213G2.3, RP4-635E18.9, RAB21, PRDM10,
UBAP1L, TOB1, EPS15, USP7, PLCD4, MTUS1, ABCA5, ZNF514, DTNA, RC3H1, SETD6, GREB1L, CLASP2, CLK1, DZIP3, HERC2P2, PIAS2, PRP4K, RP5-966M1.6, PHF10, ZNF780B, DHX35, ZNF248, KMT5B, RSKR,
GCFC2, MTMR10, CLPX, PPM1B, CYTH1, VEZF1, RP11-50B3.1, KLHL31, CH17-472G23.4, ZNF266, CFL2, STAG3L2, ASB15, ANKRD39, NPHP1, EPC1, PARP2, RFX7, SRRM1, CRBN, UFL1, ATG14, LRRC39, MYOT, BTNL9,
RBM5, COA1, PYGO1, KIF1B, COPS5, N4BP2L1, CCDC66, MRS2, SS18L1, SLC2A11, TRDN, LONRF1, USP25, UNC13B, PDLIM5, ACADL, PCF11, LRIG2, GPBP1, SNX27, SENP7, SESN1, ATOSA, SOS2, LRRFIP2,
KPNA1, SEPSECS, ICE2, MYO18A, PPP1R1C, SAR1B, N4BP2L2, C5orf22, UQCRC2, UPF3A, CAPN7, DCAF8, RPRD1B, MSL2, USO1, RMND5A, VWA8, MARK3, MRTFB, TCERG1, PCCA, ABHD18, ITGB6, CTB-50L17.14, BCL6,
ZNF181, MTSS1, ZNF776, TAPT1, NR1D2, USP15, SUN1, SCHIP1, SECISBP2, EZH1, RCHY1, CCT6A3P, CLCN1, TRIM45, ATL2, CAP2, DRC8, ZNF606, CNOT4, XPA, DYRK1A, LRPPRC, MED28, SNRNP48, ZNF589,
EMCN, PPM1A, MTR, ATXN7L2, RBM26, PANK1, VEZT, PFKFB1, PCMTD1, ATP1A2, DYRK2, TPD52L1, RASGRP3, TMLHE, DPP8, KCNQ5, KANSL1L, AGO4, ALS2CL, TMEM38B, AC013439.4, RPRD2, KIAA1217, TMEM65, COL4A3,
NRF1, FBXO3, RHOT1, TRIM54, SRRM2, SLC7A2, UBE2G1, UBE2G2, AFF1, ZNF721, AC013461.1, PER3, NDUFAF5, ATP2A2, RRP15, HSF4, KIAA0232, CUL3, FSD2, CS, EXOC6, IGSF11, TXLNB, ACP6, TBC1D4

Transcription factor: NR2C1 (nuclear receptor subfamily 2 group C member 1)
